# TG(20:3(5Z,8Z,11Z)/18:0/20:5(5Z,8Z,11Z,14Z,17Z))

Organism: Homo sapiens
Source: Harmonizome dataset HMDB Metabolites of Enzymes
Set type: metabolite
Association: protein-metabolite associations by manual literature curation
Measurement: association by literature curation

Genes (34):
LIPA PNLIPRP1 APOA4 CPT1B CPT1A APOA5 LIPG SLC27A1 P4HB PNPLA3 LIPE DGAT1 APOB CES1 LPL CEL LIPF PLB1 MTTP APOA1 PNPLA4 CD36 MOGAT2 CETP APOC3
PNLIP APOE LIPC MOGAT3 DGAT2 PNLIPRP2 MOGAT1 MGLL CPT2

Link: http://www.hmdb.ca/metabolites/HMDB50937
